Organism: Homo sapiens
Source: miEAA, NPInter mature

microRNAs (7):
- hsa-miR-151a-3p
- hsa-miR-708-3p
- hsa-miR-3139
- hsa-miR-22-3p
- hsa-miR-184
- hsa-miR-668-3p
- hsa-miR-28-3p

microRNA set: MICALL2
